Set: BL8570 (MAP3K2)
Species: Homo sapiens
Database: Harmonizome dataset NURSA Protein Complexes
Set type: protein complex
Association: protein-protein complex associations by identification of protein in complex recovered using IP-MS
Measurement: protein complex by immuno-precipitation followed by mass spectrometry

Genes (167):
CALML5, TOP2B, MAPK8IP3, GPHN, MTREX, EXOSC6, TUBA3E, CEP170B, MAP2K5, RPS7, RPL4, PKD1L1, RPL11, PCBP1, FHL2, RPL18, PATZ1, RPL8, ARGLU1, PHLDB1, SFN, RPL14, HSPB1, SRPK1, CCT8,
GAPDH, SMARCE1, RPS3, RSBN1, YWHAZ, HNRNPU, HSP90AA1, PIH1D1, ACTG2, HSP90AB1, MARS1, POLR1G, AP3B1, KCTD3, RPS3A, LRRC1, PDAP1, ELOB, RPL7, SHKBP1, TRIP11, SLC44A1, HSPA6, TRIM29, YWHAQ,
XPO4, VIM, B3GLCT, CUL2, UHRF1, FHL3, SRRM2, RUVBL1, ENO1, PPP1R12A, NUMA1, QARS, RPL17, KCTD15, C4B, ARHGEF12, HSPA4, AP3B2, NOP2, HSPA1L, AP3S1, HOMER3, SPAG9, ACTG1, RACGAP1,
LDHA, RPL13, ASB11, FRYL, RUVBL2, H1-10, CBFA2T2, HSPA1B, RPL10A, TUBB6, KPNB1, MIOS, TOP2A, KIF23, EVI5, PDCD10, RSBN1L, NOL4, LDHB, TUBB, TRIM47, PRDX1, TUBB7P, BRIX1, KARS1,
RPL10, RARS1, RPS2, TRAF7, TUBB4B, EPRS1, SCRIB, MAP3K2, EXOSC4, YWHAG, FRY, TRIM65, ILF3, LYZ, CBFA2T3, RPS8, TCOF1, NCS1, TUBA1C, WIPI2, CUX1, EXOSC9, NDRG1, DCD, HSPA8,
LARS1, MAGEB6, DDB1, SMARCA1, YWHAE, EEF1A1, RPS4Y1, HSPA2, YWHAB, NUCLEOLIN, RPS9, YWHAH, H1-6, RPLP0, AIMP2, DDX21, EEF1A2, TUBB2A, ANP32D, USP24, KIF2C, NUP35, BPTF, PPP1CB, CBS,
MKI67, CAD, ALYREF, RPL7A, KIF13A, SLC19A3, ATF7IP, INTS4, LMNA, DAB2IP, HSPA5, KIF2A, NOL4L, EFTUD2, TRIM21, TUBAL3, RABL6
